TRUB1 (Homo sapiens): relations recorded in curated interaction databases

TRUB1 interacts with APP (BioGRID) [PMID 21832049]; CAND1 (IntAct/BioGRID) [PMID 21145461]; CAPG (BioGRID) [PMID 33961781]; CASP3 (BioGRID) [PMID 35831314]; CD72 (BioGRID) [PMID 33961781]; CDC5L (IntAct/BioGRID) [PMID 20467437]; CLPP (BioGRID) [PMID 32628020]; DDX17 (BioGRID) [PMID 35831314]; DDX19A (BioGRID) [PMID 35831314]; FBXO25 (BioGRID) [PMID 23940030]; FLYWCH2 (BioGRID) [PMID 26344197]; H3-3A (BioGRID) [PMID 36089195]; H3-3B (BioGRID) [PMID 36089195]; H3C1 (BioGRID) [PMID 36089195]; H3C10 (BioGRID) [PMID 36089195]; H3C11 (BioGRID) [PMID 36089195]; H3C12 (BioGRID) [PMID 36089195]; H3C2 (BioGRID) [PMID 36089195]; H3C3 (BioGRID) [PMID 36089195]; H3C4 (BioGRID) [PMID 36089195]; H3C6 (BioGRID) [PMID 36089195]; H3C7 (BioGRID) [PMID 36089195]; H3C8 (BioGRID) [PMID 36089195]; MRI1 (BioGRID) [PMID 35831314]; MTFMT (IntAct/BioGRID) [PMID 28514442, 33961781].
TRUB1 interacts with MVK (BioGRID) [PMID 35831314]; NMRAL1 (BioGRID) [PMID 31796584]; NUDT9 (BioGRID) [PMID 33961781]; PBDC1 (BioGRID) [PMID 35831314]; PKM (BioGRID) [PMID 35271311]; PLEKHA4 (BioGRID) [PMID 31091453]; PRKN (BioGRID) [PMID 35256949]; PRPS2 (BioGRID) [PMID 33961781]; PTPN14 (IntAct) [PMID 22898364]; RAF1 (BioGRID) [PMID 36244648]; S100A9 (IntAct) [PMID 28152021]; SETMAR (BioGRID) [PMID 33961781]; SLC2A2 (IntAct/BioGRID) [PMID 28514442, 33961781]; SNW1 (IntAct/BioGRID) [PMID 20467437]; SRPK2 (IntAct) [PMID 23602568]; SSB (BioGRID) [PMID 35271311]; TCEAL1 (IntAct/BioGRID) [PMID 28514442]; TRAF2 (BioGRID) [PMID 33961781]; TRIM67 (BioGRID) [PMID 36215168]; USP11 (IntAct/BioGRID) [PMID 28514442]; XPO1 (BioGRID) [PMID 26673895]; ZRANB1 (BioGRID) [PMID 35944360].